Organism: Schizosaccharomyces pombe
Source: Gene Ontology annotations
Aspect: biological process
Evidence codes: IBA biological aspect of ancestor; IEA electronic annotation; IMP mutant phenotype; ISO sequence orthology

Genes annotated directly (9):
- fml1 (ATP-dependent 3' to 5' DNA helicase): involved in, IBA; IEA
- fml2 (ATP-dependent 3'-5'-directionality DNA helicase fml2): involved in, IBA; IEA
- mgm101 (DNA repair protein): involved in, IBA
- exo5 (mitochondrial single stranded DNA specific 5'-3' exodeoxyribonuclease Exo5.2;single-strand DNA-specific 5'-3' exodeoxyribonuclease Exo5): involved in, IBA
- rhp18 (postreplication repair E3 ubiquitin-protein ligase): involved in, IMP PMID:24192486
- pso2 (DNA 5' exonuclease): involved in, IBA
- fan1 (fanconi-associated nuclease 1): involved in, IMP PMID:24192486; IEA; IBA
- hrq1 (RecQ type DNA helicase Hrq1): involved in, IBA; IEA
- chl1 (ATP-dependent DNA helicase Chl1): involved in, ISO

Further genes annotated to more specific terms (5):
- pli1 (SUMO E3 ligase Pli1)
- rad13 (DNA repair nuclease Rad13)
- rad16 (DNA repair endonuclease XPF)
- rad51 (RecA family recombinase RAD51)
- rhp14 (DNA repair protein)

GO term: interstrand cross-link repair
Removal of a DNA interstrand crosslink (a covalent attachment of DNA bases on opposite strands of the DNA) and restoration of the DNA. DNA interstrand crosslinks occur when both strands of duplex DNA are covalently tethered together (e.g. by an exogenous or endogenous agent), thus preventing the strand unwinding necessary for essential DNA functions such as transcription and replication.
Identifier: GO:0036297
Synonyms: ICL repair
Parent terms: is a DNA repair
Child terms with annotated genes: recombinational interstrand cross-link repair (4); non-recombinational interstrand cross-link repair (1); nucleotide-excision repair involved in interstrand cross-link repair (5)
